GO term: negative regulation of plasma lipoprotein oxidation
Species: Canis lupus familiaris
Database: Gene Ontology annotations
Description: Any process that stops, prevents, or reduces the frequency, rate or extent of lipoprotein particle oxidation, occurring in the blood plasma.
Identifier: GO:0034445
Parent terms: is a regulation of plasma lipoprotein oxidation; is a negative regulation of cellular component organization; is a negative regulation of multicellular organismal process
Regulates: negatively regulates plasma lipoprotein particle oxidation
Aspect: biological process
Evidence codes: IEA electronic annotation

Genes annotated directly (2):
- APOM (apolipoprotein M): involved in, IEA
- APOA4 (apolipoprotein A4): involved in, IEA
